Factor: ZNF761 (zinc finger protein 761)
Species: Homo sapiens
Database: ChIP-Atlas target genes
Method: ChIP-seq peaks within 1 kb of the transcription start site, averaged over public experiments; at most 1,000 genes are listed

Genes ranked by mean peak score (1000):
NPAS4, IQSEC3, XKR7, HTR5A, MTRNR2L2, RAB37, RANBP3, CELSR3, CPLX2, DNAJC22, GLRA1, MTRNR2L8, CHGB, L1CAM, INSM2, BARHL1, ABCC6, HPCA, SLC7A6OS, PRMT7, LHFPL5, HMGA1, ANKRD36C, EPHA10, RABIF,
KDM3A, LEMD3, GCFC2, STX16, MED23, PTPRS, PMS2, AIMP2, CCDC92B, RABGGTA, GDAP1L1, SRRM3, RFC1, KATNA1, SCRT2, CDIP1, TIGD1, EIF4E2, MMP24, RBM28, DTD2, SCRT1, NSFL1C, H4C12, NTSR2,
UBE2Q1, HEMK2, IPO4, CHRNB2, ZFYVE27, KLF11, LRRC59, IRF9, HES3, METTL9, PMVK, ABCA3, TMEM242, KCNK12, PCNA, USP14, HECTD1, CCDC88A, STX18, AATF, VGF, RBM45, EVI5, KANSL3, ANKRD36,
MTIF2, SCFD1, RSPH3, PLEKHM3, E2F6, GTF3C3, DNAJC11, ENO1, NRL, NME1-NME2, NME1, DCAF11, SNRPB, DHRS4L2, ANKAR, POLR3E, HEATR5A, STK25, DDX1, MTF2, TINF2, RNF130, NOC3L, DHDDS, ZNF337,
SLC25A21, UBL7, HBQ1, CASC3, FAM227B, DTWD1, MFF, RPL31, EPM2A, NDUFAF5, ESF1, SPOP, RNASEH1, POLE4, PIK3R3, LAMP1, EEF2K, MRPL40, HIRA, SNAP25, SAYSD1, PRMT5, WDFY1, LOC112694756, NUBP1,
SST, GTF2H2C_2, GTF2H2C, ATIC, TRIP4, ODC1, FRA10AC1, ZCCHC3, RBM18, MRRF, EIF4A3, NFAT5, HM13, FAM177A1, ENOSF1, SLC39A3, HAAO, AARS2, SCAND1, FOXJ3, SLC35A3, CNTRL, C5, ZSCAN30, CMTR2,
NEURL2, CTSA, STMN3, FRG1, GINS1, MAPK8IP2, CDK5RAP3, RPL37, RPL27, TUBGCP3, GEMIN7, EXD1, CHP1, ARFGAP3, AP3S2, WDR36, NSUN5, MRPL21, IGHMBP2, CEP295, EPB41L4B, MRPL38, CYB5R4, AIP, LDHA,
HDAC2, DPY19L4, PET117, KAT14, TMEM230, PSMF1, LRRC37A3, COMMD1, NAA20, UTP11, TMEM106B, PUM2, MRPL58, INTS12, GSTCD, ATP5MC2, PGRMC2, CPPED1, IKZF3, TRMT6, MCM8, CKLF-CMTM1, CKLF, CTNNB1, DYNLT2,
TACO1, RRN3, ERMARD, TM9SF1, PRKDC, POLR2J3, MCM4, SF3B6, FAM228B, TSEN15, TRIM44, PLEKHG4, MOB4, TBC1D13, MDP1, ESYT3, CDK5RAP1, ANAPC11, ALYREF, SRGAP1, ZNF420, PTPRN, SLBP, BCL7C, ROMO1,
PLD6, NFS1, FERMT1, RRP1B, KRI1, HSF2BP, HNRNPD, CCDC83, PSMD9, HPD, UNC80, ZNF219, SEH1L, MIA2, LRP2BP, ANKRD37, TATDN3, PHF3, NSL1, HDAC4, ACBD6, STAT3, MYH7B, GSS, RAB5IF,
MRPS23, HAUS4, COPS7B, CNPY3, CCDC107, WDR74, PEX3, GOT2, ADAT2, SNRPB2, TCFL5, RANBP2, EFCAB13, TMX3, FUS, FANCL, CCDC102B, NPPB, NOL7, GTF2H2, BRMS1L, ATRN, WTAP, SOD2, MRPL3,
DRG2, DCP1A, CDCA7, AURKAIP1, ZBTB9, XRN2, ANO10, ACAD9, ABHD5, TTPAL, NHLRC1, CACYBP, BCL7B, NBPF1, FRMD3, AGPS, PPP1R3C, TBC1D19, LUC7L, FGD3, NPRL2, CYB561D2, AKAP10, ZC3H6, STK4,
SAR1B, RPL38, PARK7, COMMD2, HLCS, CFL2, ZBTB45, CWC25, SPAG4, SLC25A10, R3HCC1, G6PC3, AAR2, ZSCAN12, ETFDH, C4orf46, EFTUD2, DCAF10, DNAAF19, EBAG9, DDX18, OGDHL, DMAP1, USP4, TTLL4,
NR1D1, EIF2D, CRLS1, BPTF, ALKBH2, SNX17, RAD50, NUF2, MARCHF4, EIF2B4, DBI, C2orf76, SARAF, RHOT2, TAB1, PDRG1, PC, CNPPD1, CCT4, WDR11, SEZ6, RSAD1, DNAJC6, SMARCD2, KDM1A,
WASHC2C, TEFM, SMIM26, PSMD3, OPA1, LTV1, HDDC2, DCPS, XTBD1, C6orf136, ZNF23, MIPOL1, CDC16, ANKRD36B, DIABLO, SMG1, RALGAPA1, PDHB, GATAD2A, COPS8, TMEM41A, RIF1, PARL, HSD17B2, TNFRSF21,
SURF6, G2E3, URGCP, UBE2D4, SF3A3, POLR2C, SEC14L1, MITD1, ZNF341, TOMM5, FOXN2, FAM133B, EFHD1, XYLB, TAF1B, LDAH, COCH, ZNF644, TRMT61B, PSMD7, PRAP1, NCOA3, CEBPZ, CCNL1, STAT1,
LRP6, BAIAP2, NDUFS7, GPCPD1, GGA2, FMNL3, COPS7A, VTA1, VPS16, PTDSS1, PCED1A, NMBR, MTERF3, FOXRED2, PHF1, KCNH1, SFT2D3, EIF2B3, CISD1, ATP7B, ARL6IP1, ARHGEF12, ALG11, SLC7A5, SLC12A5,
MEMO1, DNMT3A, TTC9C, HNRNPUL2, FANCA, EXOSC6, LAMTOR5, SULT1A4, SULT1A3, SLC25A40, SLC25A36, DBF4, CTR9, ZCCHC4, USPL1, TRPC4AP, HMGB1, FITM2, EDEM2, RMND5A, RBSN, MRPL44, DSTYK, ABCB6, ZKSCAN8,
MRPS31, HPN, EAPP, DNPH1, BMS1, UGGT1, TCAIM, SGTA, KAT5, DUS2, DDX28, CENPS-CORT, CENPS, ARL14EP, TPRKB, L3HYPDH, JKAMP, BIRC2, VAPB, MRS2, MAVS, GPN1, CCDC121, C14orf119, ACIN1,
RTEL1, CTXN1, C17orf75, ZNF391, USP37, NANP, LATS1, KIFC1, HEXA, CNOT9, TRMO, TOMM22, SRSF6, SNF8, NAGK, ATR, UQCC2, METTL5, CPQ, ZGPAT, SRP19, SOS1, RPL5, LTBR, H4C15,
H4C14, ARFRP1, AGMAT, STXBP6, SRP68, DPY30, PKP4, CRBN, COA3, CNTD1, BCL2L11, ANKEF1, ZNF84, NDUFAB1, MAP2K2, ERCC1, CSE1L, EZH1, ALG10, PPAN-P2RY11, PPAN, PA2G4, ITPRID2, CCNJ, ACTL6B,
RWDD1, MED31, HINT3, CSTF1, C17orf100, AURKA, GMCL1, TSN, FAABTP, SCAF11, RPS15, RIOK1, CAGE1, ASB6, TMEM18, SLC25A13, CFDP1, ZBTB35, HS1BP3, TAF5, RAD54L2, MANBAL, VPS35L, SLC35F5, P4HA1,
NID1, DCXR, BOLA3, ABCF1, SH2B1, SEC24A, OSBPL8, CIAO2B, CES2, YARS1, S100PBP, PPP1CB, GID8, DIDO1, UCKL1, POLR1H, PDCL3, USP45, UBFD1, TRAPPC12, PIGF, LMCD1, EIF2S2, EARS2, DHRS13,
DDX56, CRIPT, WWOX, PNPT1, PCIF1, THUMPD1, SETD6, SCGN, MRPL45, LRRC57, HAUS2, ESCO1, CUTA, ADPRS, UTP18, RPS3A, NOL11, MBTD1, IDH3B, GRM1, EIF3CL, EIF3C, CHAMP1, SLCO4C1, PKIG,
NET1, NDUFS3, KBTBD4, GORASP2, GCA, CCDC43, NUP153, NT5C, ACSL3, TTI2, TMX4, SRP54, SLC39A13, SAAL1, RBM12, KIF16B, ITFG2, E2F1, CPNE1, CDC5L, B3GAT2, ATAD2B, XKR9, STOML2, LACTB2,
TSGA10, TRAPPC6B, TOMM20L, SEZ6L2, MMAA, DENND6A, CYP20A1, PGCKA1, C2orf15, ASPHD1, TMEM268, NUP85, NCOA5, HEXB, GRPEL2, DTNBP1, SPAG16, PIP4P1, PGBD2, PDXDC1, H4C11, DSN1, UBE2D3, TTC23L, SNRPD1,
NOB1, NDUFAF1, MFAP3, FAM114A2, CISD2, CCDC59, VRK2, USP40, TMEM181, MXD1, GOPC, USP15, SRSF7, PIKFYVE, MCOLN1, LOC100287896, LIPT2, HSPE1-MOB4, HSPE1, HSPD1, DUS1L, DNAH14, ZNF473, VRK3, TMA16,
THTPA, SHQ1, GNPDA2, POFUT3, CIMIP6, ATXN2L, RMND1, DR1, CLN6, DCPH1, SEC23A, RBL1, PPM1G, MARCHF7, ANGEL1, ABHD12, ZNFX1, POLDIP3, MPHOSPH6, HNRNPF, CLK1, WFDC3, RPS20, PRKCSH, DNTTIP1,
ODAD3, C6orf89, WDR89, DNAJC9, C2orf69, UQCC1, KIAA1586, AVPI1, VPS29, TAMM41, RFC4, RAD9B, PRRG2, PFN2, PALB2, NOSIP, MKRN2, KMT2C, DCTN5, ATP5F1E, ARL5A, ZNF770, YTHDF1, TOP3B, SUGP2,
SNX5, SLC25A28, POLR1B, MGME1, MEX3D, HBS1L, ERCC3, DDX19B, CDC73, C1orf53, ARMC6, ANXA4, SRA1, SPRYD7, RPS7, RAB4A, POLR2D, NUS1, GALK2, EDC4, COPS2, C2CD2, ZNF76, VARS2, SNRPE,
SLC25A51, RPL23, PLS1, MRPL16, ZNF554, RARS1, RABL2B, LRPAP1, CRKL, B4GALT7, WASHC4, PABPN1, LONP2, CEP68, CCT2, ALDOA, ABCC11, TOMM34, TMEM186, PMM2, MAPK1IP1L, KPNA5, HNRNPA1L2, FAM53C, CDC25C,
ZDHHC7, UBOX5, TOP1, TM7SF3, SYP, SNAP47, SLC45A4, RMDN2, NOL10, NDUFA10, JMJD4, INTS5, GEMIN2, FASTKD5, FANCD2, COPS6, UBE2D1, STK38, SLF2, RBX1, POLR3B, MEA1, KLHDC3, ZMPSTE24, TPD52L2,
LEMD2, AHI1, SECISBP2L, RTF2, MUL1, LANCL1, DHRS4L1, DDX39B, CPS1, BUD13, ZNF425, ZNF398, USP42, EXOC2, UBE2Z, TBCD, SLC40A1, ECI1, ADAM17, ZNF624, UNC50, TBL3, NAPG, COA5, C10orf88,
ARHGAP18, RIOK2, PTRHD1, PCK2, NME6, GDI2, CYCS, CENPO, CCDC88C, ZNF248, PTPN2, PRKN, PACRG, MTHFD2, ZKSCAN2, SLC30A6, RBBP9, MSL2, LSM2, KIAA1958, ITGAV, GINS3, CHRM4, HSDL2-AS1, TOR1AIP1,
PSMA6, H1-2, GTF3A, DHRS4, SRFBP1, MRTFB, LZTR1, DUSP28, DHX40, BIRC6, ANKMY1, ZNF527, MTMR2, MRPL20, FAM120B, TP53I3, OSER1, LARP1B, FGFBP3, RPS15A, RPP21, MKS1, SLX9, ADORA2B, ACTR5,
ZSWIM7, TTC19, THUMPD2, TARS3, PRKAR1B, POFUT1, PLAGL2, PCBP2, NXF1, KCTD5, GGACT, ELOVL1, TPM1, SNX29, SGF29, PSME3, PSMC5, MPHOSPH10, MCEE, MAP4K5, FZD5, FTSJ3, CHEK1, ATL1, ASCC3,
ZNF343, SRRT, SECISBP2, SAMD4B, PTPN4, NFKBIA, NADK2, MTHFD1L, CCAR2, BICDL1, PNN, MMADHC, IMPDH2, VWA8, UBAP2L, TRDMT1, SULT6B1, SSBP1, RPL10A, KCTD18, HES6, GTF2H3, EIF2B1, CUL9, COQ9,
CIAPIN1, CEBPZOS, LTAP1, TRIM25, TFRC, TBC1D15, RETSAT, PCBD2, OLA1, CTDP1, SRPK1, RAB3C, PARP2, FBXO31, EPB41L5, CPOX, COX10, AP3B2, ACYP2, NELFA, FAM110A, CYP2R1, ATP6V0A1, ZNF878, UCP2,
TERF2, SP6, MRPL53, IL1RAP, FOXQ1, SACK1D, APC, ABHD4, ZNF451, TEX10, RPS10-NUDT3, RPS10, RPL37A, RAB18, NHEJ1, LCLAT1, LARP1, BTF3, UTS2R, TIMM50, SRSF1, MED4, MAN2C1, LONP1, COX16,
CBX1, CATSPERD, CA5A, BIRC5, TMEM14A, TMEM101, PRR3, PAFAH2, MORN2, GNL1, ERLIN1, DHX57, YTHDF2, SNRPC, PNP, GSTA4, TSLIG3C, ERCC6L2, ELOVL2, COG7, CENPA, PEX39, BPHL, ZSCAN9, ZNF292
